Golgi lumen
Danio rerio, Gene Ontology annotations

The volume enclosed by the membranes of any cisterna or subcompartment of the Golgi apparatus, including the cis- and trans-Golgi networks.

Identifier: GO:0005796
Synonyms: Golgi apparatus lumen
Parent terms: is a intracellular organelle lumen; part of Golgi apparatus
Aspect: cellular component
Evidence codes: IEA electronic annotation; ISS sequence or structural similarity

Genes annotated directly (1):
- sdf4 (stromal cell derived factor 4): located in, ISS; IEA

Genes annotated directly: located in, IEA (5):
abcc12, agrp, hs3st1, hs3st1l1, wu:fb13g09
